microRNA set: NONHSAG034359
Species: Homo sapiens
Database: miEAA, NPInter mature

microRNAs (18):
- hsa-miR-31-5p
- hsa-miR-4500
- hsa-miR-96-5p
- hsa-miR-376c-3p
- hsa-miR-338-3p
- hsa-miR-16-1-3p
- hsa-miR-15b-5p
- hsa-miR-652-3p
- hsa-miR-195-3p
- hsa-miR-1271-3p
- hsa-miR-103a-2-5p
- hsa-miR-490-3p
- hsa-miR-182-3p
- hsa-miR-424-5p
- hsa-miR-378h
- hsa-miR-497-3p
- hsa-miR-196b-3p
- hsa-miR-874-3p
